Gene list: GATAD1 human tf ARCHS4 coexpression
Species: Homo sapiens
Database: Enrichr library ARCHS4 TFs Coexp
Set type: genes whose expression correlates most with the named gene across public RNA-seq samples
Resource: http://amp.pharm.mssm.edu/archs4

Genes (299):
ABCA9, ABCC9, AC008072.1, AC073065.3, AC111200.2, AC129778.2, AC156455.2, ACOT11, ADAM32, ADAMTS4, ADAMTSL3, AGO3, AKR1B15, AL023806.1, ALG11, AP006285.1, AP006285.2, AP4S1, ARHGAP28, ARL10, ASB3, ASTN2, ATP10B, ATP1A4, ATP9B,
ATXN3, BAZ2B, BLOC1S6, C15orf40, C2CD3, C2orf81, C2orf92, C4orf36, C5AR2, CA5A, CAPS2, CARD14, CATSPER2, CATSPERG, CBFA2T2, CCDC122, CCDC125, CCDC144A, CCDC169, CCDC171, CCDC200, CCDC30, CCNB3P1, CDKL5, CEACAM22P,
CEP43, CFAP54, CFAP69, CFAP74, CFAP92, CFAP97D1, CHIAP2, CHRNA7, CHST12, CLN5, CMB9-22P13.1, CMC2, CNKSR3, CNR2, CNTNAP3B, CRYBB2P1, CSPG4P12, CTC-281F24.3, CYB5R5, CYP3A5, CYP46A1, CYSLTR1, DMAC2L, EFCAB12, EPB41L4A,
EPPIN, ERVW-1, FAM153CP, FAM221A, FAM241A, FBXO15, FOXL2NB, FRK, FSIP2, FTO, GADL1, GALR1, GEMIN6, GLB1L3, GLIPR1L2, GNRHR2, GPR137C, GRAMD4P3, GSG1, GSTO2, GTF2IP7, GTF2IRD2, GUSBP3, GYG2P1, HCAR1,
HELB, HERC2P5, HERC2P8, HNRNPA1P54, HOOK3, HTN1, HYKK, IGHVII-30-43, IHO1, INO80C, INTU, IZUMO2, KCNE4, KCNJ5, KCNK6, KCNV1, KIAA1328, KIAA2012, KIF6, KIR3DX1, KPNA5, KYNU, LHFPL5, LINC02210, LINC02898,
LRRC57, LRRC74B, LYRM7, MAB21L3, MAS1, MBD5, MCF2L2, MDS2, METTL2B, MGAT4C, MIPOL1, MORC4, MORN3, MPLKIP, MPV17L, MSH5, MTRFR, MYCBPAP, MYLK3, NDUFV3, NEDD4, NEK5, NOPCHAP1, NPFFR1, NSRP1,
NUGGC, ODF2L, OLA1P3, OPA3, OPHN1, OR11A1, OR7D2, OR7E94P, ORC4, PAAF1, PARP15, PATE4, PCBD2, PCCA, PCDHA10, PCDHA4, PCDHB1, PCDHGA6, PDCD6IPP2, PDE4C, PDP2, PEAK1, PEX26, PGBD4, PGM5P2,
PKD1L2, PNISR, POLR2J3, POTEC, POU5F2, PPIAL4G, PRDM5, PSPN, PUS7L, RAB2B, RAD51D, RASEF, REXO1L1P, RILPL1, RNFT2, RP11-10O17.1, RP11-111M22.2, RP11-1348G14.1, RP11-153M7.3, RP11-169L17.3, RP11-270M14.1, RP11-286N22.8, RP11-307A17.2, RP11-455G16.1, RP11-47I22.4,
RP11-484L7.2, RP11-536C10.3, RP11-583F2.1, RP11-586D19.1, RP11-617J18.1, RP11-749H20.3, RP5-1000K24.2, RPAP2, RPS6KA5, SCLY, SEPTIN7P2, SFT2D2, SH2D6, SHISA9, SLC14A2, SLC25A16, SLC27A5, SLC35E3, SLC9A4, SLFN12L, SPACA6, SPATA6L, SPC25, SPINK9, SPIRE2,
SPRYD4, SRD5A1, SRGAP3, SSTR2, STARD9, STK33, SULT1B1, SUZ12P1, SZT2, TAF8, TBC1D8B, TCAF2, TCEANC2, TCTN1, TFAP4, TLCD2, TMEM116, TMEM182, TMEM192, TMEM212, TMEM213, TMEM78, TOGARAM2, TRIM41, TRIM72,
TRIM73, TSLIG3C, TTC34, TTC7B, USP8, WDPCP, WFDC1, WTIP, XKR9, XPNPEP3, YIPF4, YWHAQP5, ZBTB25, ZBTB8A, ZBTB8B, ZC3H11D, ZDHHC15, ZKSCAN3, ZNF26, ZNF280D, ZNF320, ZNF333, ZNF347, ZNF37A, ZNF37BP,
ZNF397, ZNF431, ZNF445, ZNF470, ZNF471, ZNF506, ZNF527, ZNF556, ZNF562, ZNF621, ZNF665, ZNF670-ZNF695, ZNF674, ZNF70, ZNF713, ZNF716, ZNF785, ZNF793, ZNF8, ZNF814, ZNF829, ZNF850, ZNF891, ZYG11A
